Organism: Homo sapiens
Source: Gene Ontology annotations
Aspect: biological process
Evidence codes: IBA biological aspect of ancestor; IDA direct assay; IEA electronic annotation; IMP mutant phenotype; ISS sequence or structural similarity; TAS traceable author statement

Genes annotated directly (13):
- PRKCD (protein kinase C delta): involved in, TAS PMID:14583092
- IRS1 (insulin receptor substrate 1): involved in, ISS (occurs in hepatocyte)
- PDK4 (pyruvate dehydrogenase kinase 4): involved in, IMP PMID:20715114
- NR1H4 (nuclear receptor subfamily 1 group H member 4): involved in, IDA PMID:20447400
- PDK3 (pyruvate dehydrogenase kinase 3): involved in, IMP PMID:20715114
- KCNK4 (potassium two pore domain channel subfamily K member 4): involved in, IDA PMID:22282805; IEA
- UCP1 (uncoupling protein 1): involved in, ISS; IEA
- PID1 (phosphotyrosine interaction domain containing 1): involved in, ISS; IEA
- OR51E2 (olfactory receptor family 51 subfamily E member 2): involved in, ISS; IEA
- FFAR3: involved in, IDA PMID:12496283; IDA PMID:14722361; IDA PMID:18801738; IBA
- LPL (lipoprotein lipase): involved in, ISS (part of cellular response to nutrient; occurs in liver); IEA
- MIR92A1 (microRNA 92a-1): involved in, ISS (occurs in arch of aorta; occurs in sinus of Valsalva)
- FFAR2: involved in, IDA PMID:12496283; IDA PMID:18801738; IDA PMID:23589301; IBA; 1 more

Genes annotated directly: involved in, IEA (11):
HES1 EDN1 SMARCD1 E2F1 CCNB1 CREB1 JUND LDLR SREBF1 HMGCS2 CPT1A

Further genes annotated to more specific terms (16):
AKR1C1 AKR1C2 AKR1C3 AKR1C4 ASS1 CAMP CAV3 CD4 CLDN1 CPS1 DGAT2 KCNK10 KCNK2 PLCB1 ZC3H12A ZNF683

GO term: cellular response to fatty acid
Any process that results in a change in state or activity of a cell (in terms of movement, secretion, enzyme production, gene expression, etc.) as a result of a fatty acid stimulus.
Identifier: GO:0071398
Parent terms: is a response to fatty acid; is a cellular response to lipid; is a cellular response to oxygen-containing compound
Child terms with annotated genes: cellular response to jasmonic acid stimulus (4); cellular response to oleic acid (3); cellular response to butyrate (2); cellular response to arachidonate (3); cellular response to ionomycin (5)
